# Ketoacidosis

Organism: Homo sapiens
Source: Human Phenotype Ontology gene annotations

Acidosis resulting from accumulation of ketone bodies.

Genes with this phenotype in their diseases (21):
- ACAT1 (acetyl-CoA acetyltransferase 1): Beta-ketothiolase deficiency (ORPHA:134, frequent)
- ACSF3 (acyl-CoA synthetase family member 3): Combined malonic and methylmalonic acidemia (ORPHA:289504, occasional); combined malonic and methylmalonic acidemia (OMIM:614265)
- ATP5F1D (ATP synthase F1 subunit delta): mitochondrial complex V (ATP synthase) deficiency, nuclear type 5 (OMIM:618120, 1/2)
- CA5A (carbonic anhydrase 5A): hyperammonemic encephalopathy due to carbonic anhydrase VA deficiency (OMIM:615751)
- CYC1 (cytochrome c1): mitochondrial complex III deficiency nuclear type 6 (OMIM:615453, 2/2)
- DBT (dihydrolipoamide branched chain transacylase E2): maple syrup urine disease type 2 (OMIM:620699, 1/1)
- DLD (dihydrolipoamide dehydrogenase): pyruvate dehydrogenase E3 deficiency (OMIM:246900, 1/1)
- EIF2AK3 (eukaryotic translation initiation factor 2 alpha kinase 3): Wolcott-Rallison syndrome (ORPHA:1667, occasional)
- GK (glycerol kinase): inborn glycerol kinase deficiency (OMIM:307030)
- HNF1A (HNF1 homeobox A): type 1 diabetes mellitus 1 (OMIM:222100)
- IARS2 (isoleucyl-tRNA synthetase 2, mitochondrial): Leigh syndrome (ORPHA:506, occasional)
- IL6 (interleukin 6): type 1 diabetes mellitus 1 (OMIM:222100)
- IVD (isovaleryl-CoA dehydrogenase): isovaleric acidemia (OMIM:243500)
- KCNJ11 (potassium inwardly rectifying channel subfamily J member 11): diabetes mellitus, permanent neonatal 2 (OMIM:618856)
- MCCC2 (methylcrotonyl-CoA carboxylase subunit 2): 3-methylcrotonyl-CoA carboxylase 2 deficiency (OMIM:210210)
- MMADHC (metabolism of cobalamin associated D): methylmalonic acidemia cblD type (OMIM:620953, 1/1)
- MRPL3 (mitochondrial ribosomal protein L3): combined oxidative phosphorylation defect type 9 (OMIM:614582, 1/1)
- OXCT1 (3-oxoacid CoA-transferase 1): Succinyl-CoA:3-oxoacid CoA transferase deficiency (ORPHA:832, very frequent)
- PAX4 (paired box 4): diabetic ketoacidosis (OMIM:612227)
- SLC16A1 (solute carrier family 16 member 1): ketoacidosis due to monocarboxylate transporter-1 deficiency (OMIM:616095, 9/9)
- SUGCT (succinyl-CoA:glutarate-CoA transferase): Glutaric acidemia type 3 (ORPHA:35706, occasional)

Further genes annotated to more specific terms (21):
ABCC8 APPL1 BLK BTD CEL CIDEC CLCNKB FXN GCK HNF4A HYMAI INS INSR KLF11 MMUT NEUROD1 PDX1 PLAGL1 SHOX SLC12A3 ZFP57

Identifier: HP:0001993
Parent terms: is a Acidosis; is a Ketosis
Child terms with annotated genes: Diabetic ketoacidosis (21); Episodic ketoacidosis (4); Metabolic ketoacidosis (4)
